Relations of Homo sapiens NDUFS1 in MSigDB transcription factor motif sets, through Pathway Commons

NDUFS1 has its expression controlled by ELK1; ESR1; HMGA1; HNF4A; MAX; MYC; MYCN; NR2F2; NR3C1; PGR; PITX2; PPARA; PPARG; YY1.